Organism: Homo sapiens
Source: Harmonizome dataset Pathway Commons Protein-Protein Interactions
Set type: interacting protein
Association: protein-protein associations from low-throughput or high-throughput protein-protein interaction data
Measurement: association by data aggregation

Genes (1):
UBC

Gene list: GGPS1
geranylgeranyl diphosphate synthase 1. This gene is a member of the prenyltransferase family and encodes a protein with geranylgeranyl diphosphate (GGPP) synthase activity. The enzyme catalyzes the synthesis of GGPP from farnesyl diphosphate and isopentenyl diphosphate. GGPP is an important molecule responsible for the C20-prenylation of proteins and for the regulation of a nuclear hormone receptor. Alternate transcriptional splice variants, both protein-coding and non-protein-coding, have been found for this gene. [provided by RefSeq, Sep 2010] (NCBI Entrez Gene Database, 9453)
Link: http://www.ncbi.nlm.nih.gov/gene/9453
